Pathway: cholesterol biosynthesis II (via 24,25-dihydrolanosterol)
Species: Mus musculus
Database: MouseCyc, ConsensusPathDB

Genes (8):
Dhcr7, Msmo1, Fdft1, Lss, Ebp, Sqle, Sc5d, Hsd17b7
